Organism: Homo sapiens
Source: Enrichr library DisGeNET
Set type: genes associated with a disease
Resource: https://www.disgenet.org

Genes (19):
- ACE (angiotensin I converting enzyme)
- PSORS1C1 (psoriasis susceptibility 1 candidate 1)
- MTHFR (methylenetetrahydrofolate reductase)
- IL1B (interleukin 1 beta)
- TRBV20OR9-2 (T cell receptor beta variable 20/OR9-2 (non-functional))
- HLA-C (major histocompatibility complex, class I, C)
- MIF (macrophage migration inhibitory factor)
- FAS (Fas cell surface death receptor)
- IL17A (interleukin 17A)
- IL22 (interleukin 22)
- DKK1 (dickkopf Wnt signaling pathway inhibitor 1)
- KNG1 (kininogen 1)
- IL23A (interleukin 23 subunit alpha)
- PPARG (peroxisome proliferator activated receptor gamma)
- OAT (ornithine aminotransferase)
- TGFA (transforming growth factor alpha)
- VEGFA (vascular endothelial growth factor A)
- IL1A (interleukin 1 alpha)
- EDN1 (endothelin 1)

Set: Chronic small plaque psoriasis
